Organism: Homo sapiens
Source: DisGeNET, all sources
Class: Neoplastic Process

Score below 0.1, mostly text-mined (11):
ERBB2, BRCA1, CSF3, IL6R, NEU1, PTPN2, CCL5, TP53, NEURL1, PGRMC2, MIR652

Disease: Stage II Breast Cancer AJCC v6 and v7
UMLS: C4520714
